Organism: Rattus norvegicus
Source: Rat Genome Database disease ontology annotations
Evidence codes: ISO sequence orthology

Genes annotated directly (1):
- Slc22a12 (solute carrier family 22 member 12): ISO from OMIM; ISO from ClinVar PMID:12024214

Disease: Renal Hypouricemia 1
Identifier: DOID:9009294
Synonyms: Hypouricemia, Renal, 1; RHUC1; SLC22A12-RELATED DISORDER
Parent terms: is a Renal Hypouricemia
